# FLI1 (Fli-1 proto-oncogene, ETS transcription factor) (part 5 of 10)

Organism: Homo sapiens
Source: GTRD 20.06
Method: at least one ChIP-seq meta-cluster of the factor in the promoter, -1000 to +100 bp from the transcription start site

Bound genes, continued:
LOC101928893 TP73 FIRRE EXOC7 RNF216 SIGLEC7 SCARNA3 RPS29 MIR4497 RPA2 PLAGL2 LOC117779438 TTC8 GRIK5 GREM2 ENSG00000259050 ENSG00000256171 ENSG00000245552 OR13Z3P LOC102724019 ENSG00000240063 ENSG00000268784 ARPP21-AS1 ZNF778-DT MBIP
LY6G5B SCMH1 AEBP1 GATD1 CEACAM7 C1QB COL14A1 ENSG00000261793 LNCPOIR RNU6-899P EP400P1 APCDD1L-DT KCNH7 RPL5P28 AC135178.4 MASP1 SFTPD ADAMTS9-AS2 LOC105370409 METAP2 DUSP19 RIOX1 PARP9 RNY4P24 LOC124900263
ENSG00000263063 AC026691.1 SNORA70J ABCC12 AC136489.1 MRAS SCRN1 IRX3 ENSG00000272647 ENSG00000226641 ENSG00000253887 CASTOR1 RNA5SP18 COL5A3 EIF3J SLC2A1-DT DPP7 TTC28-AS1 PITX3 PSTPIP1 AC103681.2 FBXL4 ZNF473-AS1 AC084876.1 PDRG1
DTX3 ENSG00000265460 AL596094.1 ENSG00000225742 ENSG00000237609 PPME1 FOXS1 MIR4418 AL157400.5 HRH4 ZNF10 ENSG00000235785 POM121 ERI1 SSTR3 AC023078.1 ETFB WNT3 TTLL13 TOE1 MIR5093 PRAME TBL3 MIR8073 AC009950.1
DHH LARP4B ENSG00000228782 AC004466.1 CPXCR1 AC011450.1 CAP1P2 ENSG00000262772 C15orf61 GARS1 MIR365A CDC26 TRAV21 DCAF8-DT COL4A1 GPAA1 RNA5SP174 GPA33 VPS13B SLC47A2 MT-TD LOC100133225 MISP DNER DKC1
NEK11 AC242426.2 PPP1R11P2 ENSG00000235357 FRA10AC1 FOXJ1 FANCA ENSG00000148362 MIR6888 GPC5 ENSG00000238285 AL662791.1 CYTL1 COIL SNORD7 SIPA1L2 ZNF799 IGFLR1 SELENOOLP SLC66A1 RPS12 LOC124900457 ENSG00000233644 CFAP61 LARS2
NCAPH2 CCDC74A KRTAP2-5P LOC101927609 KLF2 ENSG00000226856 LCMT1-AS1 WDR43 GOSR1 ENSG00000224337 MS4A4A EHMT1 ADGRL4 AC021678.2 AC069209.1 AC008764.6 RBM4B PMS1 YAP1P1 ERVH48-1 MAD2L1BP RPS5 ENSG00000213148 TMED1 ANAPC15
SMPD4P1 ENSG00000228933 QRSL1 LOC100652960 AC104123.1 PRKCD CHD1L SHB LINC01134 LOC100421259 KRTAP4-1 AL391262.1 CPA1 ITGB4 ENKD1 RPL6P28 FOXF1 PRDX3 PPP1R27 ENSG00000181101 TEKTIP1 ENSG00000270562 ENSG00000254182 SLC39A13 TUBB2B
MICB ZNF682 AL451085.1 PSMG3-AS1 ENSG00000228340 ENSG00000157306 OR52P2P OSBPL11 AC079352.1 LOC100419644 SLC26A8 GET1 RUBCN ZDHHC20P2 AC092747.1 PATE3 RPL5P13 ENSG00000270344 ANXA4 POLE STRIP1 ENSG00000248092 ENSG00000224713 MIR5700 ENSG00000243016
ENSG00000278736 AC099541.1 WAPL CDK5P1 ENSG00000235554 ENSG00000214111 WASL OR7A5 DLC1 CCDC186 AC027682.6 ENSG00000213383 ELF1 HASPIN ENSG00000225603 NFE2L2 ALG6 USP29 RN7SL592P ADAMTSL4-AS2 ITPRIP RNF121 GXYLT2 AC011933.4 LINC01825
IFNG-AS1 ELOVL7 RAB22A GSX2 HSPA2-AS1 AC006511.4 UBE2F-SCLY TEX26-AS2 SALL4P5 ENSG00000279829 VSX1 ENSG00000242736 TMEM266 PRSS22 ENSG00000234706 AC009097.2 NFU1 BX323046.1 ARHGAP17 IPCEF1 B3GALT5 MIR548C ENSG00000234556 STARD13-AS TMEM14A
PSMD6 AL137009.1 LOC124904116 ENSG00000248986 DMGDH ENSG00000236440 ARX RHCE TIPRL MYD88 GNA12 JMJD4 TNIP3 SAP30 PCGF6 SNORA20 LOC100419045 C4orf51 ENSG00000204352 CTDSP1 MFAP1 ENSG00000167807 ACOX2 AC025465.3 DNAJB6
GTF2F2P2 ENSG00000229365 AL109811.1 AC023824.1 ENSG00000261730 ENSG00000276087 TRIM37 DUSP1 IRF5 STRC GPR141 ENSG00000265136 EDNRA IQSEC3-AS3 C1orf21-DT TRPM6 AC091588.1 VAMP5 EIF2S3 RNU6-92P AL137060.3 PIERCE2 SLC35B1 MRPS31P5 RNFT1-DT
GPSM3 DDX27 TENT2 AC084756.1 NFYA MIRLET7G ENSG00000283138 ENSG00000251435 ASAP2 PPM1D LINC02980 NUP214 NUP153 SNW1 MFSD1 ENSG00000234193 TRAK1 AC245884.10 ENSG00000251304 IL16 RPS15P9 LOC100533679 SH3BGR IGLL1 MIR889
ENSG00000273444 ADCY5 SDR42E1P5 SLC39A6 SNORA70C ASB13 CPNE6 LINC01819 ZFP37 ELMO2 FKBP1A ZNF891 SV2B FBN1-DT HUNK AC099343.2 PREB ENSG00000276680 TEF CACNB4 ENSG00000224463 ENSG00000150732 CFAP184-OT1 MELK DNAH14
LOC124900268 ENSG00000267581 SLC1A3 LINC00967 RNU6-365P GLS2 MIX23 LOC101928782 HTR1D AC092143.2 SCOC LINC02453 CSNK2B AC005757.1 DEFB134 UBQLN4 PCDHA12 ENSG00000262133 TMC4 AL355994.3 COL1A1 CCDC97 SLC17A7 AL513412.1 RNU6-1085P
EMP1 ENSG00000231531 HSPB3 ENSG00000231467 AL031595.3 SARAF ARL14 BCL9L MRPL28 TRAFD1 CREB3L3 MCM9 SLCO4A1 MPZ AJUBA DCLK3 ENSG00000264659 ENSG00000214433 ENSG00000248184 SLC25A42 ENSG00000279791 ENSG00000235189 PODXL2 BDH1 MLF1-DT
ENSG00000249013 SGPP1 ZNF563 CCT7 SAMD11 DCP1A LINC02039 ENSG00000218018 NSG1 ANKLE1 ALDH18A1 HYCC1 SLC9A9-AS1 AC003986.2 SPOCK1 HPN SKA1 CD52 RNA5SP31 H3-4 MIR934 GAPDHP54 MKLN1-AS AC026770.1 AC091730.1
AC245519.2 ENSG00000255471 AC010654.1 GJB2 XRCC5 ZNF157 GK5 CNN2 AL049775.2 ATP23 KANK1 IFITM2 ZDHHC8BP MIR662 SYT11 RNA5SP131 ENSG00000250815 NAP1L1P3 PCDHA10 ENSG00000213209 ENSG00000276609 AC092484.1 SAPCD2P4 ENSG00000258666 ENSG00000232559
ENSG00000237279 ENSG00000250247 DNAH7 CUL4A KCNF1 AKAP17A DPCD MSANTD3-TMEFF1 TSPAN9 RNA5SP528 AK3 MT-TW AKAP2 USP3 MIR4755 HHATL-AS1 PDS5B LOX AC087284.1 MIR553 LENG1 ARK2N VAMP1 C6orf132 LOC101929488
CSF3 MIR548AC ENSG00000224441 AC007570.1 SLC25A17 ENSG00000214825 ZNF521 KCNA5 COL9A2 LINC03100 LINC00454 ENSG00000253688 DNAAF8 CHAF1A CKAP4 IFFO2 COPA C1orf185 NRAV ENSG00000216913 TXN ENSG00000278901 AC015540.1 ARPP19 HELLS
CIAO2A MXD4 TSLIG3B LOC124905040 AL121992.2 ZC3H12C CSTBP1 C5orf46 LOC124900824 ENSG00000252473 RPL23AP66 LINC01877 SIX4 ENSG00000234894 LINC02722 ATOSB NUP93-DT ENSG00000271547 RRP15 RNF14 RBM33-DT LOC105370777 GIMAP7 TUBGCP4 AP001619.1
TFG PILRB AL160271.2 CYB561A3 AC021242.3 SPAST ENSG00000267517 TAF5LP1 NEDD1 PKDCC ENSG00000213946 TIAL1 PCSK6-AS1 CHERP TPBG LINC01426 SLC6A9 NACC1 PLEKHM2 AC092941.1 ENSG00000227425 CLDN3 AC055717.2 EFEMP1 ERN2
GRIP2 POLR1C FAM135A GALP KYAT1 ETV2 PCM1 STARD4-AS1 HSD17B1-AS1 MIR888 STAMBPL1 ENSG00000245468 MED27 LINC01363 SLA2 DENND2A AC105265.4 LINC02724 ENSG00000281620 HEMK1 ENSG00000243022 TADA1 AC092574.2 IKBKE SHISA2
ENSG00000247872 KCNMA1-AS1 RN7SL32P LOC100505774 MIMS1 CASP8 ENSG00000242953 PGAM2 FUOM RN7SL254P IKZF5 ARHGAP42 SEC23A-AS1 NDUFB3 N4BP2 NDUFAF1 COLEC10 TYMS AL161937.1 ENSG00000225675 CCNT2 AC013731.1 RBPJ EFNA2 AC009118.1
ALKBH3-AS1 LILRP2 SNORD118 MIR320A SCD LINC01748 ENSG00000277511 DELEC1 LINC02112 LINC02015 MARVELD3 KLHL5 KIAA0930 ENSG00000261427 ENSG00000263884 CDX1 SEMA6C IQCB1 FAM117B RGS14 LINC02571 AL606491.1 AL355075.4 MIR6744 VHLL
RIPOR2 TANC1 CCT6P3 AHR POMP LINC02331 THAP2 RPS27AP8 BNIP2 ITGAM AP000785.1 AC005544.1 SLC35D1 AC012645.4 ENSG00000232298 FBXO11 LINC01780 XPOT OSTC RPS10P3 STAG3L4 ADGRG2 TYRP1 ENSG00000254363 TIMM8A
MNS1 ZWILCH CBX5 ENSG00000248155 ENSG00000251291 AP002433.1 CCDC116 AC104794.5 OVCA2 LOC105375070 ARMC1 ENSG00000273763 CCDC28B RPS26 ZNF385D-AS1 LOC124903416 UQCR11 HSPB8 ENSG00000256237 TRMT10BP1 ENSG00000242507 ENSG00000261666 ZBTB44-DT TRAPPC3L ENSG00000272455
PHACTR2P1 TRAV40 EVI2A CAMK1D ENSG00000269800 AC097634.2 ENSG00000280734 NOS2 ATP8B3 PAXIP1 RAB11A TKTL2 USP49 AL731568.1 SLX4IP LINC01016 POP7 MYL12-AS1 ENSG00000226773 MIR1246 TEX41 ENSG00000270708 EDRF1-DT ENSG00000233243 ENSG00000215006
MFSD2B MKRN3 ENSG00000265261 KLHL22 EIF2S2 ERP44 ENSG00000224806 COA7 MYLK2 AL732314.6 ABHD10 ENSG00000226928 GALNT8 DIS3 CMTR1 AC006449.1 HSD17B12 PIK3R2 MRPL2 ENSG00000278822 SLC26A6 MDN1 ENSG00000227054 ENSG00000188365 PPARGC1B
PPP1R9B SNAI3-AS1 ENSG00000225122 UNC5B-AS1 KHNYN AC020611.2 PRMT2 ABRACL AC010894.3 LRIG1 PTCHD4 DCUN1D2 JMJD7-PLA2G4B EXOC5 ABHD3 KIF6 DNLZ MAP2K5 LINC02985 TMEM102 TBC1D9-AS1 TMEM92 LUCAT1 TOGARAM1 ANKRD24
MT-ATP6 IVD MAP3K20 PABPC1L NPM2 THOC5 MIR6855 ENSG00000229550 ANAPC11 LOC105374901 SNORA5B LINC00567 VWA3A LINC00706 SH2D5 ENSG00000269680 ARHGAP26-AS1 STX4 ENSG00000213032 SNORD2 OBSCN-AS1 NFIA ZNF17 PET100 NDST2
DDX3P2 SACM1L TEX264 KRTAP10-1 MAP3K6 SSBP2 AC026401.2 AC109471.1 SMURF2 H3C10 ENSG00000267653 HSD17B7 PDLIM2 RUFY4 PRSS23 SNTB2 AC061961.1 ENSG00000281010 AC010273.2 ENSG00000273142 LUC7L2 GFRA3 ENSG00000166848 ATF7 NEDD8-MDP1
AARS2 ZNF572 ACAN AC097372.1 ENSG00000268995 ADAMTS7P3 NR2F1-AS1 RAX XKR5 AC064805.1 NDUFAF2P1 GNG11 CRLS1 P3H4 TTYH2 AL645608.2 ZNF775-AS1 SNX29 PNISR ENSG00000213434 ENSG00000282996 NEURL1-AS1 ENSG00000272139 ENSG00000219881 LAPTM4A
PRDM15 ARRB1 ENSG00000267002 ENSG00000224685 EGF SMOX LGALS7B TDRKH AL138918.1 AL592146.1 SYNE3-AS1 NIPA1 CEPT1 RUNX2 MRPL13 RNU6-260P AC091564.2 RNA5SP416 FOXI2 SCIRT HGSNAT MAGI1-IT1 CDH5 AC093677.2 ENSG00000215349
RFPL3 OVOL1 OLAH TCP11L2 ENSG00000232504 INSC ENSG00000254902 CFAP43 IRGM HGF REX1BD CRTAP ENSG00000277957 TM4SF5 NALCN-AS1 FOXK1 CLIC3 TRAV2 NOL6 TSPAN33 ETV1 SNHG17 RD3 TRGV5P TYW1
ENSG00000259522 GABRR2 PTPN6 PCBP1-AS1 ENSG00000255519 CDK5RAP1 RPL10P7 POTEA CDKN2C ENSG00000233891 TRDV2 TPM2 ARL2BPP6 HSF2BP MAGIX COX19 MIR4447 CNPY3 PRXL2C PNRC1-DT ZNF460 ENSG00000279839 ABCA11P LINC02733 ENSG00000283403
KRTAP4-12 CFAP300 PRKCH-AS1 HSPA7 ALOX12B ENSG00000235285 DDX56 CDK10 DCAF10 ENSG00000251273 AC068580.1 WASF2 AC107072.1 LOC100128770 AAGAB LOC105370024 TRAK2 TMEM106B ZFAND2A MIR196A1 COL11A2 ENSG00000280285 RNU6-1114P H1-1 GPR148
LINC00301 ENSG00000267376 NDRG2 RPL31 FOXP4 AC139149.1 ENSG00000204894 UBALD2 AK7 IFT81 ENSG00000261268 TTC17 RPL26P13 HPX ENSG00000255973 PLAA ENSG00000271612 SP6 ZNF22-AS1 LOC100533728 JRK CERS6 ZNF366 AC019211.1 RAD51AP2
CLPSL2 ENSG00000254979 FAM131B DYNC2LI1 GRPEL1 LINC01310 TEX19 IFI27 IL9RP6 ENSG00000251636 ENSG00000253218 RPS2 TCP11 UBE2L3 KPLCE AC078789.1 ENSG00000263798 ARHGEF40 RPL27A ENSG00000251322 AC009228.1 ENSG00000267154 FOXD1 TCF12 ENSG00000261130
ENSG00000283518 GRTP1-AS1 PSMA6 AL645941.1 AC008687.3 GOLT1A ENSG00000262633 EHD4 CFAP46 ENSG00000278754 CFAP418-AS1 LINC02684 PRRT4 ENSG00000176232 KCNIP1-OT1 PINK1 ANKLE2 ALKBH8 AP001432.1 GPR65 SNORD23 AL049775.3 PAX2 ENSG00000256073 ZFHX3
THEM4 L3MBTL3 ATP6V1H RNU2-4P ZNF850 MTND5P25 ENSG00000230832 HINT3 LINC01072 SETBP1 SLC4A2 ZNF140 LOC101927839 SCAPER ATG4D PSD2 AC092336.1 ENSG00000249898 CFAP298 INAFM2 SUSD6 SLC25A6 RNVU1-3 PEAK1 ITGAX
ARID5A FHIP2A ATOH8 LINC00665 SPINK2 FAM76A ARHGAP26 LRRC43 MCM2 ENSG00000248873 STK35 LYPD2 KCNC4 MIR429 STAB1 PSMC3 RPL34 SST HISLA LINC01676 ENSG00000272927 ENSG00000257956 BCOR SLC25A18 AC105935.1
DHX38 EPB41L1 ENSG00000269961 SRSF4 NAPB AC007100.1 SYP PLD4 CYRIA MBD6 PIANP WNT1 CPA6 ENSG00000233730 AC135048.2 ENSG00000226779 ENSG00000243491 IL7R AC034236.3 UBL4A RAB9B CACNB3 MIR4633 SNORD114-16 CRIPTO3
ENSG00000272384 ARRDC2 DNAJC9 FOXO3 RBM47 LOC105369736 ENSG00000271616 CIBAR1-DT CCDC137P1 AC003986.3 LINC01607 MRPL40 SEL1L2 TBX6 ZNF467 ITPA ENSG00000224730 LSG1 XYLT1 ENSG00000228999 ENSG00000255551 H3Y1 SLC44A1 KLC1 SPESP1
DYNC1H1 RPS6KL1 AKAP1-DT LRRC75B ENSG00000248727 SPRR4 ENSG00000267415 RNA5SP322 MT-TQ PAXBP1-AS1 ENSG00000248993 UBE2R2 PPP4R3A ZBTB1 SENP1 PKHD1 EPCIP ENSG00000235888 PNPLA2 ENSG00000271071 LOC105374042 FBXO8 AMZ2 SLC36A3 STAG1
KSR2 EOLA1-DT AC084864.1 KRT40 RNU6-170P LINC02175 PARP4 C1orf174 PGM5P2 ENSG00000184012 FN3K ENSG00000271664 CXCL12 RNU5A-1 ITM2A USP8 TRBJ2-3 TUT1 SDHAP3 MTCO1P51 RNU6-653P EHBP1-AS1 LOC100128906 TOX-DT ZNF474
MRTO4 RAB6B TMEM139 ENSG00000267245 CCNO-DT AP003472.2 JAKMIP2 ACTA2 ZNF527 ENSG00000279465 MACROH2A1 AL161909.2 KLF5 AIF1 N4BP3 SOX7-AS1 CTTN ENSG00000229931 AC078851.1 ENSG00000283057 ENSG00000275944 TSSK6 ENSG00000259747 PEX39 LOC105371789
ENSG00000277542 S1PR5 ENSG00000280332 AC006483.2 ENSG00000275646 TUBAP15 ENSG00000281311 HMCN2 AC021491.1 FSD1L RN7SL434P JAKMIP2-AS1 THAP4 PATZ1 GPR17 ENSG00000239641 ENSG00000280367 ANTXRL IRX6 S100A14 KRT80 LINC01140 ENSG00000272195 TNFSF13B AGBL1
ENSG00000213247 ENSG00000267335 AL445248.1 ENSG00000274730 CCDC107 RPS3P2 RAG2 NUP88 AC004080.4 ENSG00000274121 LINC01176 CEP170B INHBB ENSG00000255318 PIAS1 NOM1 AOC3 RCCD1 Z98884.1 MRPL22 GOLGA3 COMMD8 ARHGAP18 RN7SKP57 STEAP2-AS1
ZER1 WIZ EDARADD ENSG00000213981 SLC47A1P1 HAT1 WDR36 SYNPO2 HMG20A GABRA1 LINC01739 PAQR7 FENDRR AC132872.1 CCDC163 ZNF497 ENSG00000224277 CTDSPL SCN9A RIPOR1 OVGP1 CLDND1 ENSG00000235924 ENSG00000220734 SH3PXD2A-AS1
LINC02524 ENSG00000224728 ENSG00000280155 ENSG00000233318 CCND2-AS1 AC136475.3 FKBP3 PDK1P1 PRDM12 RN7SL496P MPST AL024474.2 PLK3 AC024267.6 RNU6-715P SFXN2 OTUD6B TGFB3 ENSG00000230400 NDNF AP001476.3 TIGD7 DEPDC7 CCDC181 KLHL2
ZFP3-DT RNU5E-4P CNTRL HCFC1-AS1 EEF2KMT LOC390332 RPS27L MIR1343 DNAJC11 SLC18B1 VPS51P10 DEGS1 TMC5 LINC01012 MINCR AC005632.3 LIN52 NTAQ1 MIR4537 LOC124903567 PPAN-P2RY11 ENSG00000244627 PRAMEF31P ENSG00000233830 LOC101927410
LONRF1 MIR4520-2 RNU6-197P KTI12 TACO1 SDHAP2 ENSG00000267767 SYS1 CYP4F3 DGCR8 CNEP1R1 ECSCR TNFAIP6 LMOD1 CDC50B PRECSIT B3GALT4 BCL2L11 SNORA78 ENSG00000225760 CCDC93 HMGN2 SLC35E4 UBE2H AGR2
ANP32E ABCC11 STAU1 DPPA3P6 C10orf67-AS1 IKBKGP1 RNU6-74P ZNF317 C11orf71 APIP BNC1 RIT2 LRRC1 ENSG00000235945 ENSG00000233998 ENSG00000175841 ABCA7 OXCT1 MECR BANCR RAET1E UBXN10 PAK6-AS1 ENSG00000249357 TTC7A
BCL2L1 ENSG00000267097 C12orf60 PELO C7orf25 TMEM213 AC106895.1 FADS2 TP53TG3GP DICER1 RNA5SP92 ENSG00000259191 ENSG00000242162 PCNX3 MYBPH RPS2P17 ZNF264 ENSG00000235655 GNA11 ENSG00000225720 ENSG00000233491 TRAV14DV4 AP006621.1 ENSG00000269476 LOC100507053
AC022730.3 AC242988.1 P2RX6 ZIC5 TNFRSF11B AC090922.1 AC092119.2 LINC01366 FAM193A ENSG00000267332 STAT4 AL513324.1 RPS2P6 CALCB ENSG00000279946 USP34 AC022154.1 TADA3 ANGPTL8 AL133304.1 ADCK1 ENSG00000272931 KIF23-AS1 TOP2A TMEM178B
PPIL6 ORMDL2 CGAS ZNF763 GS1-24F4.2 ENSG00000232260 DRP2 FRS3 RASA3 KRT1 ENSG00000257135 RN7SL687P AC245052.1 SVIP ENSG00000237166 SLC18A1 ERICH6-AS1 NXT2 SP100 PAN2 PCOTH CLCN1 RNU5E-6P UNC79 ENSG00000196593
ENSG00000262352 HNF1A-AS1 LAYN DNAJB13 ABCA5 VSIR ENSG00000279001 ZNF212 KIF17 NDUFB4P1 B3GALT2 SMU1 LINC00229 LIMD1 B4GALNT4 UGGT2 TMC1 GAA ENSG00000250900 ENSG00000124593 TFAP2B ENSG00000259157 GPR75 PTPN22 GPR158-AS1
TMEM259 HAUS1 ENSG00000259515 ENSG00000229152 MARCKS ATP5MF ZNF841 PLCB4 AMOT YJU2 CTSW DUS1L ENSG00000268744 SPINK4 ENSG00000215177 ENSG00000254618 TMEM248 MIR6781 ENSG00000267179 PLPBP ATRN ENSG00000279036 LILRB5 ENSG00000213205 ZBTB25
NMNAT3 ZNF513 TMEM129 ENSG00000268870 RAB4B HAS3 BTBD17 ENSG00000213513 PAPOLB TDRD3 RN7SL713P SOX9 TBC1D10A GOSR2 UBE2E2 CARTPT PTBP1 BCAS3-AS1 ENSG00000254051 ZNF316 ENSG00000248685 AC025437.3 ENSG00000279930 ENSG00000233626 LIAT1
AL355581.1 RAMAC RNVU1-6 SPRY3 LINC00309 LACC1 ENSG00000204365 RBM6 ZPLD2P LINC02907 ENSG00000233713 ENSG00000223519 GBX1 PFAS AC012676.3 KIF11 FHOD3 OR5BC1P URAHP MAP7D3 GTF3C4 ENSG00000273249 AL137076.1 AC112220.2 QNG1
GCHFR ENSG00000259405 GPR4 MFGE8 ENSG00000278778 LINC01606 LINC00857 PATL2 UBC CTSA FAM220A ZSCAN25 DHRS4L1 ADGRD2 CFAP74 ENSG00000254088 ORC2 TMEM87A LINC02611 AC008687.2 LGI2 NKAPL SNRPD2 AL121970.1 ENSG00000273536
LINC02168 RPP25L AL583722.3 AL353622.2 CIPC RN7SL266P ENSG00000230658 IFT38 ENSG00000258971 CMIP ENSG00000264714 PGPEP1L MGRN1 AC079949.2 NDUFA6 DUX4L37 MAP1S AKAP8 PORCN-DT PTPN11 GHDC TNS1 ENSG00000234016 ENSG00000279174 MPEG1
AC093010.2 ENSG00000274173 CDK18 NOTCH3 LYPD3 CRHR2 HPS3 LOC101927141 LRFN2 RHD AP005137.2 LINC02984 CACNB2 ENSG00000251431 GSK3A MIR638 FCRLB ENSG00000254417 CPS1 EEIG2 GTF2H5 AIDA GNA15 EFNA1 LINC00488
PARLP1 ENSG00000162840 ARL4D ENSG00000213770 PIGF SLC15A5 RPL18AP2 NRP2 PIWIL2 HID1-AS1 KLRG2 SNORA16A MIR6774 A2M-AS1 KRT18P56 LOC105374971 LANCL1 INO80C PFKFB3 OR2M5 FIGNL2-DT KPNA4 AC243965.2 FBN3 AC068389.2
FAN1 ENSG00000229658 NHSL2 CREBZF OR6E1P ENSG00000260282 H2BC20P EGR3 ADD3 AC099681.2 ENSG00000282206 LOC124906712 ENSG00000273998 ECSIT AC074327.1 LRRC8C MACO1 CHL1-AS1 LINC02576 ALKBH7 ENSG00000205360 LBX2 ACYP2 OVOL1-AS1 ENSG00000259053
NMNAT2 PTCD1 NDUFV2 ERBB4 TNFRSF11A CFAP100 SULT6B1 MAPK8IP1 ENSG00000232487 ENSG00000228757 LOC124900196 ENSG00000271395 ZNF695 CBL AC135371.1 LOC105369147 MYLIP AL138995.1 NCCRP1 ELOVL4 CTSO FERMT3 MTX3 ENSG00000196951 ENSG00000227563
ARPC5L ZFYVE1 SIX2 ZNF263 ENSG00000272752 TXNL4B TSPAN3 HNRNPDL ZCCHC4 ABCA3 GLP1R ZNF385A FAM167B AGPAT5 ENSG00000255369 EIF3I PCDHGC3 LINC01807 TNNC2 MAFK AC008736.2 AL591895.1 ENSG00000237637 LNX1-AS1 SH3BP2
LOC124902105 KCTD19 AC121757.1 TERB1 LZIC MUCL3 ENSG00000215802 ZNF382 CDC42EP5 ENSG00000203804 PIGX RNU6ATAC22P UFM1 LINC01852 KDM4C MMEL1 ERF MCTP2 ANKRD11 LINC02665 SLC35F4 NRBP2 BCAS1 SYBU TRIP12
ATP6V0A4 CYP3A51P ENSG00000233183 GCAWKR FIGLA RPS13 AC010336.3 PROP1 LMNTD2 SPATA24 ENSG00000237138 KIF16B ENSG00000256879 YAE1-DT RUSF1-DT TPK1 MRPS21P8 RFX8 RTTN ENSG00000219992 ENSG00000232788 SRPX2 SCART1 EEF1AKMT2 RNVU1-15
ACSL1 OR4X2 ZC4H2 LINC01273 ENSG00000253496 OTUD3 ETF1 STEAP4 DPH6 MB IQCE TSHZ1 FANCD2 ADCY10P1 LOC105374989 RPL17P8 BFSP1 AP001412.1 FLJ13224 MT-RNR1 AP1S2 EMG1-1 ENSG00000267750 MT-TL2 MIR141
AC008567.2 CYLD ENSG00000280232 ENSG00000214347 RNU6ATAC12P TEP1 HLA-F-AS1 TNFRSF18 UMODL1-AS1 FBXO46 CGB7 MIR7155 STAG2 CCDC183-AS1 ZFP42 MIR2114 OR10K2 AC005540.1 ENSG00000257097 CALCA PRKCQ-AS1 MIR4690 AC021594.1 PRMT7 LOC100421246
LARGE1 MIRLET7A1 IDH3G NRTN R3HDM2-DT IGBP1P5 CYS1 DOLPP1 AL512652.1 SLC16A5 ANKRD27 RN7SL401P EFCAB11 AC096536.2 AC147067.1 GCA HCG20 SLC24A1 ENSG00000249334 KIF27 HSD17B11 NAA25 ENSG00000250986 RNU6-56P AC013762.1
LINC01888 RBAKDN MIR219A1 MIR4312 MIR3142HG KDELR2 PLEKHM1P1 MRFAP1 ENSG00000176659 AC007637.1 NECTIN3 ZC3H14 UTP25 ENSG00000239443 AC110285.5 RPL37A PTGES AC108156.1 BNIP3P39 ENSG00000230911 ENSG00000272884 DUX4L17 FIGN SYNGR1 LINC02272
HIPK1 ENSG00000225099 ENSG00000279742 SEPSECS GPRIN1 AL022724.2 LOC124906144 EEF1G ENSG00000259265 ENSG00000256966 ENSG00000280027 AC092675.2 B3GAT3 RNU6-230P SRGAP2C FKBPL ZNF311 RET NDUFAB1 MIR193B RSPH4A LINC00552 KMT5B WDR83OS ENSG00000228928
PRRC2B AC009133.2 AC073610.2 DZIP1L SNORD84 USP2 DHRS13 FARSB PLOD3 LINC01056 STK16 ENSG00000224669 MIR618 ZNF670 OXA1L AL133481.1 ENSG00000234816 RNU6-1201P LINC00685 RPSAP36 AC018635.2 CHMP1B AL353771.1 NLRP14 RBM27
LRP6 VPS26C ENSG00000227201 RNU6-418P PROX1 ENSG00000225463 TUBB6 AL590867.1 ENSG00000277192 GCK PIGQ ENSG00000244879 USP7-AS1 ENSG00000248715 RFT1 CNKSR3 MINDY4B CTU2 LOC105372710 AC124944.1 TMEM145 AC108488.1 MIMT1 ENSG00000251229 IL1B
MME LOC100287290 RNA5S11 ENSG00000279551 CXCL14 LINC02777 TRIM16 ENSG00000179277 MAN2C1 SNORD116-17 HEATR3 PEX5 IFT57 TMEM18-DT GBX2 AC124276.1 CIMIP5 MIR616 DGKD EIF3E TMEM158 TIGD2 ALMS1P1 TMEM87B LINC02171
ENSG00000262651 FGF5 SYT5 RRS1-DT SMAD3-AS1 PRKAR2A ENSG00000231909 ENSG00000280040 ECM1 CYP26B1 AC009133.3 KCTD9 AC106795.3 ANTXR1 CHD8 LINC01235 ENSG00000253794 MMRN1 ENSG00000213540 GDNF IGHD1-1 ZNF726 LOC107984851 METTL9 MRM2
RNU6-455P PTGES3 GMFG CTXN2 PMS2CL ZMYND19 MIR412 H3P7 ALG12 TRAJ30 MICOS13 BICDL1 MIR223HG AC130343.2 G6PD GOLGA2P11 RAX2 SLC1A1 INSL6 RACK1 ENSG00000260469 MEGF10 PAPPA MIR4251 MINAR1
ENSG00000270532 PDGFD PTK2B TRH SNORD12C ENSG00000230185 FUBP3 ADGRG3 RPL17P5 NDUFA7 AC079610.1 MED24 TIAM2 ACKR2 GCOM1 ZNHIT1 ENSG00000257048 ENSG00000213297 ENSG00000233885 GLCCI1 TLE3 ZC3H11A MEGF8 SIRT7 FBN1
AL157832.2 NT5C1B-RDH14 RN7SKP129 SPTBN4 EGFL7 TRUB1 UBXN2A CYB5B RXFP3 ATRNL1 ETV3L NOXA1 CNOT4 SLC13A5 MIR9-3HG IGF2BP3 ATXN1 GLI4 PLEK TAFA2 ENSG00000249129 CD84 INTS9 PSMG3 C1orf146
FER1L5 ABCC2 ENSG00000151611 TUBB2A MYO5A ENSG00000267416 TRAV39 AC103809.1 MYO1H DTWD1 PRRT1B PPP1R11 CFAP95-DT RN7SL582P ENSG00000255838 GSTA4 RRM2 LINC01664 CIC CTNS TMEM74B BRMS1L AC105219.2 EMC6 ENSG00000235101
MED26 SPATA22 MAP3K11 MIER1 H2AC17 ENSG00000229334 C1GALT1 AC021188.1 AFTPH ZNF654 RNU6-268P DCBLD1 MYOCD ENSG00000226472 ENSG00000100101 LAG3 CDC37L1 NEK9 PPP2R1A ENSG00000257164 TRD-AS1 LINC00964 ZNF534 AL449266.1 AHCYL2
AL109741.3 ENSG00000164616 LINC02824 ENSG00000256377 GTF2H4 ENSG00000236940 ENSG00000259246 AASDHPPT RNU6-1321P FOXH1 SCD5 LINC01871 H4C3 LOC100128093 RN7SL481P AL021707.8 ENTPD2 AC009133.4 AC104564.3 DOCK4 TUBAL3 DTWD2 LRTM1 AC074050.2 SMCO4
IMP4 LINC02639 MIR4500 ENSG00000253477 EVX2 ZNF767P ZMAT4 RPL17P15 NEK8 ABCD1 ENSG00000259943 ENSG00000225173 C2CD3 LINC02691 ENSG00000225407 AC099554.1 IGLV1-47 AC092687.1 AC005840.2 HIRIP3 ENSG00000234961 AC141002.1 SLC13A3 ZNF804B THOC2
LOC101929536 LINC01730 ENSG00000227540 ACSM3 NYNRIN ENSG00000269806 FFAR4 SVOP B3GNTL1P1 FURIN AL592424.1 MIR5092 MIR4513 CCDC134 LINC02891 HLF LINC02223 DCAF12 LINC02955 AC005391.1 KRCC1 ENSG00000280097 ENSG00000238055 NUTM1 ENSG00000267001
ENSG00000235408 LINC01637 NOD1 CGN ENSG00000230124 C16orf95-DT CBY1 LNCOG INTS11 NOP9 SMO BOLA3-DT NKX2-2 HIST1H3C DAB1 RPL23AP5 ENSG00000227492 PRODHLP RN7SL577P TPRG1 RNA5SP499 ENSG00000256591 ZNF827 RPS20P28 CHORDC1
ZPBP LRRC23 SCARNA17 PXK TSPOAP1 KIF1C AL117335.1 LOC105372143 A2ML1 ENSG00000250966 SLC45A2 DEFB122 EVI5 ENSG00000236519 ZFP82 MED28 AC020910.5 ENSG00000258996 ENSG00000235042 GBE1 RGL4 ENSG00000234688 Z93930.3 MICOS10-DT LINC02530
H2AC15 FH FNTA METTL22 AC097639.1 ENSG00000283251 ZNF101 CASC11 FN1 DIS3L2 CS SLC4A3 AC104237.3 ZFP62 LOC124900637 ENSG00000259380 AL354950.2 ENSG00000260219 ZNF174 LINC02506 LOC105375115 ENSG00000220804 NOC2L ENSG00000248538 TRIP11
MSI1 AC021483.1 RNU6-2 RNU6-592P KRTAP4-8 MSH5 ATP2B1 AL162258.2 AC017083.1 VSIG1 ETFBKMT DGCR6L DAB1-AS1 COL11A1 RBMS3-AS2 ENSG00000267173 TRDD2 FAR2-AS1 KCP AGBL2 ENSG00000254706 LINC02236 GUF1 STXBP1 HCAR3
SREK1 LOC105379350 ENSG00000267112 SLC35G2 LINC02863 AC018904.2 DES AVPR1B-DT MIR449C AIPL1 MAPK3 LINC03140 STXBP5 METTL8 LOC124903574 HES5 FAT1 ATE1 SLC22A11 PRSS3P4 LINC00327 SERINC3 F13A1 RN7SL127P AC012451.1
TAF15 FBLN7 PECAM1 SEMA4F ENSG00000231715 MIR596 CDHR3 ZNF780B ENSG00000235280 DRAM1 FOXN1 TRERF1 TMEM191A ENSG00000230024 AC069185.1 ZNF516-DT ACTN1-DT AC145207.7 VPS26B TAF1 MTCL2 CLDN12 MAP3K14 FLNA ENSG00000230056
STXBP5L MICF ENSG00000255182 JPH3 MCTP1 APOH PELI1 ENSG00000205596 AKIRIN2 CEP83-DT ZBED11 ALCAM SGO2 ECI2-DT TNS2 ENSG00000280417 LRRC9 RPL4 SUOX ENSG00000232647 RRP8 AC005253.1 RAN LINC00570 PRKD3-DT
ANKRD23 LOC102723305 RBMX S100A2 FAM111B AC010729.2 NCOA6 TSPAN7 SPIN2P1 EMC4 C1QTNF7 PGR BTN3A3 MANEALP1 ENSG00000268751 CDRT8 PLEKHG6 PARGP1 ENSG00000278055 SLC38A10 AC244131.2 AC008080.3 OR51F1 ENSG00000259838 ENSG00000280168
PSAT1 SMARCA5 LEPROTL1 AP000911.1 TBC1D8 LSM2 LINC00189 APOC3 AC002480.2 RNU4-31P MAPK12 ADARB2-AS1 RIMOC1 ENSG00000266913 SCAI LMCD1 IFTAP WEE2-AS1 AC023389.1 AL139035.1 AC080129.1 KLHL17 CDC37L1-DT LRRC72 AC242842.1
TAFAZZIN ENSG00000273623 AC067930.3 SLC26A2 ATMIN ENSG00000236998 PPP1R10 EBF3 ENSG00000225263 TRPC4AP PARP16 MEIKIN FP565171.1 RHBDL3 TMEM163 AL390728.5 IFT25 ERCC5 NBEAL2 ENSG00000253105 ZNF674 ENSG00000165121 CEP290 EOLA2 TCEAL8
MTND4LP11 GABRP AC106738.1 HECW2 IRF2 PHOSPHO2 ENSG00000259677 TXNDC17 SCRIB ANO9 AP001596.1 ENSG00000274864 CCDC25 LINC01671 PEX6 ZNF285 AC090198.1 ZBTB38 ENSG00000235944 ENSG00000270607 ENSG00000267570 AC131212.1 ALDH1L2 AC006581.1 STMN3
AC103591.3 CYB5D2 MRPL50 ADORA1 ENSG00000250603 ENSG00000275787 CELF3 AL137802.2 LINC01397 PAOX SNHG19 ASIC2 TMEM248P1 NKTR ACRBP OR5B2 ENSG00000268053 AP003354.2 ENSG00000196085 ZNF25-DT AL365295.1 ENSG00000178660 JAG1 SLC12A5-AS1 ENSG00000225076
KAT14 CALML5 ACVRL1 PTPN4 BCAR1 LINC01011 SERPINI1 BEST1 LOC100420540 FAIM AGTPBP1 SLC4A4 C10orf143 ENSG00000279204 TRAV4 AC020656.2 ENSG00000251661 APBA3 DNAJC28 EFL1 COX4I2 BRF1 AC027449.1 PLEKHB2 RPS25
ENSG00000259864 AC018521.6 AP000936.1 ST3GAL2 RTL8A TAF4 ENSG00000232787 TUFMP1 CHRNB1 KIF13A FRY AL133406.3 RNF145 ENSG00000253541 MIR1250 ST6GALNAC5 ENSG00000231160 ACR RNU6-97P GLB1 PIWIL1 SF3A2 LIFR-AS1 BARD1 DOC2A
ENSG00000253111 GSTT4 LINC02372 FNDC1-AS1 SLC22A20P IGLVI-68 CASP6 MYOZ1 HDAC6 DLGAP4 HELQ C8orf44 RNF141 AC024619.1 ENSG00000204791 LOC100288484 LINC01856 COL4A4 PARP1 PINX1 ENSG00000264907 TMEM45B RELL2 S100A8 ZIM2-AS1
ENSG00000258892 FBXW9 AP001893.3 CD3E SHMT1 ENSG00000196096 WFDC21P CXorf38 VWA2 RN7SL704P NAA50 SGF29 KAAG1 NKX2-6 ENSG00000266441 HOXD1 VTRNA1-3 SPIN2A ARSD ENSG00000166272 ENSG00000233225 SPATS2 ALG11 Vault-3 LINC03234
ALG10B AC015911.3 ARL1 RNU6-237P NUP205 AC114737.3 WDR75 GORAB-AS1 ENSG00000234946 BTNL12P FSIP2 ENSG00000240759 CEBPZ AC068385.1 MYO10 AC016383.1 UMPS DNAJA4 TMEM156 ASGR1 ENSG00000246889 EVC ZBED3 ENSG00000258999 LOC101927093
RNA5SP290 KRTAP5-14P ENSG00000229723 AC079598.1 AL161669.3 AC008635.1 ATP1A1-AS1 ENSG00000273654 ORC1 C6orf141 POP1 ZNF672 GCNT3 NEURL1 PIGO-AS1 ENSG00000254314 ZNF611 EMX1 PLPPR1 AC118658.1 RAB6C TRIM51G CARD6 ENSG00000258813 MTHFD2P3
ENSG00000139323 LINC01562 CABP4 ENSG00000227497 FOLR3P1 RN7SL336P NFIA-AS1 RPL6P2 FOXN3-AS1 RN7SL288P H3P17 ZBBX ENSG00000250645 EIF3F CORO7 ZNF296 RALA TANGO6 ADIPOR1 LOC105371956 AF111169.1 WEE1 ENSG00000280287 KCNH4 THRSP
DCAF4L2 CDC42EP4 BRSK2 TDG DNAL1 U3 CNOT1 AC093734.1 ENSG00000245156 ENSG00000253224 EIF2S1 RNU6-395P AP000944.1 DNAAF19 RHOT1 AL355102.1 GIMAP4 KRT42P SP5 RDX DRD2 DYNC2H1 ENSG00000231793 ENSG00000267737 RN7SL600P
SIRT1 LOC100287498 TYMP ENSG00000280221 NCOA2 LINC01728 GUCY1B2 MANBA AC008060.2 INTS13 ARFGEF3 ARPC1B HRH3 LONP2 HPS5 ENSG00000237786 ENSG00000228288 RBM44 LRAT MIR4777 ENSG00000261239 GRIN2B SP7 AC145207.1 AC026471.1
ENSG00000279320 RNU6-223P DHX16 B4GAT1-DT EXOC3L1 AC073641.1 SLC29A2 RPL34P16 ENSG00000260924 FAM120AOS TMEM200A AC007881.2 GNB2 LINC02169 AC129807.1 MIR3689D2 RNU4-22P MYL5 LDLRAD3 SYNPO RBISP6 DENR LOC105370061 CNOT10 KIFC2
ENSG00000279505 SALL3 ENSG00000278991 EDIL3 TDRD10 ENSG00000204422 KCNE1 MIR764 ENSG00000258531 POLA2 PGK1 NUCB2 PLEKHG3 AL162412.1 LINC02140 LOC110467522 BRD9P1 PCDHB11 AC015813.4 DENND1C COMMD9 ENSG00000220739 DUSP4 SUN2 MRPL23
ENSG00000230690 PCDHB9 ENSG00000277986 LRG1 THRA MACROD1 CCDC88C LZTFL1 DHRS12 ENSG00000276670 GNPTG ENSG00000283627 TFB2MP1 CA10 LATS2 RPP38-DT SLX9 ZNF746 AP002358.1 ENSG00000233937 AC092162.2 NDUFB4P2 ATM PRELID3A IL3
EPHA5 LMTK3 NARF-AS2 CIR1P3 UHRF2 Z99943.1 ZNF740 DHRS7C ENSG00000224162 FSTL4 ENSG00000258627 KRABD5 TRIM14 KRT19P2 AL357518.1 RPL21P74 ENSG00000249372 ENSG00000188002 ENSG00000271418 ENSG00000219375 CCDC106 NUP35 OXTR OVOS2P ENSG00000278217
CGREF1 LOC100422106 ANKRD26 ENSG00000279114 EIF2AK3-DT ENSG00000279692 RGS19 C17orf100 AC005329.3 TES ENSG00000258959 SMIM45 NME4 NR2F2-AS1 TGFB1I1 NAB1P1 RBBP9 ATG13 SNORD115-18 VNN2 SNPH TECR ENSG00000236583 KRTAP4-6 FGF14-IT1
ZBTB26 RPS25P7 RNU6-91P USP30 ICMT-DT ABCA12 TRBV7-9 ENSG00000224479 ANKRD20A1 LOC401703 TYMSP2 AC124283.3 RNA5SP155 IGHA2 FANCE ENSG00000249519 MIR9-1 ENSG00000267157 INTS4 AC016257.1 LHPP AGAP1-IT1 ENSG00000254929 AC007686.3 MIR4515
ENSG00000239332 RPS26P9 GGCX ENSG00000276309 AL592466.1 B4GALNT3 TTI1 ACSBG2 RNF115 PRSS16 CRYBA2 ENSG00000213160 RPS15AP29 INPP5E LOC646012 ENSG00000223799 MIR4767 KCNMB4 PIGU GCDH EPHB3 CFL1P1 ENSG00000267640 ENSG00000266953 ENSG00000237158
EMC1-AS1 IPO11 DCAF15 ENSG00000268614 MESTP3 MLANA PER3 OARD1 ENSG00000261575 UTS2B ENSG00000260549 LOC124900560 TNFSF14 DNAJA2-DT DOLK RPS27AP2 RNA5SP410 RNA5SP446 HSD17B1 TST RABGAP1L UBXN11 ENSG00000268186 B9D2 TRBV11-2
ENSG00000267384 WDR3 CLCN2 PPP2CB HIRA WDR20 TRAJ34 GHRLOS MSMO1 BORA NOTCH4 NODAL ENSG00000277572 ANKRD30B ENSG00000279069 LOC730338 ZC3H13 ANGPT4 EVPLL ENSG00000228201 GSTO1 AL020996.1 MED1 ZNF442 ENSG00000167774
LOC105371712 AC090510.2 FKBP2 NPAP1 SOCS5P5 AC087752.3 DHRS4 MERTK SCAF1 DDX17 RNU6-172P AL442128.2 LOC124900246 RN7SL457P LINC02945 SYS1-DBNDD2 MPHOSPH9 RN7SL197P NOMO1 MIR4526 AL590822.1 PAFAH1B1 INS-IGF2 TTC38 PYURF
